Trypanosoma brucei gambiense DAL972: curated Gene Ontology annotations
Source: UniProt-GOA
Evidence codes: ISS sequence or structural similarity

cytoplasm (cellular component, GO:0005737)
- TbgDal_VIII1370 (Anamorsin homolog): located in, ISS

mitochondrial intermembrane space (cellular component, GO:0005758)
- TbgDal_VIII1370: located in, ISS
